microRNA set: Tnrc6a
Species: Mus musculus
Database: miEAA, miRTarBase mature

microRNAs (11):
- mmu-miR-1843a-5p
- mmu-miR-30c-1-3p
- mmu-miR-149-5p
- mmu-miR-26a-5p
- mmu-miR-1958
- mmu-miR-129-5p
- mmu-miR-30a-3p
- mmu-miR-190a-5p
- mmu-miR-30a-5p
- mmu-miR-30b-3p
- mmu-miR-690
